# proteasome assembly

Organism: Arabidopsis thaliana
Source: Gene Ontology annotations
Aspect: biological process
Evidence codes: IBA biological aspect of ancestor; IEA electronic annotation; IGI genetic interaction; IMP mutant phenotype

The aggregation, arrangement and bonding together of a mature, active proteasome complex.

Genes annotated directly (8):
- AT1G62920 (proteasome maturation factor): involved in, IEA; IBA
- AT1G67250 (Proteasome maturation factor UMP1): acts upstream of or within, IGI with AT2G37050 PMID:34273177 | involved in, IEA
- AT2G37050 (Leucine-rich repeat protein kinase family protein): acts upstream of or within, IGI with AT1G67250 PMID:34273177
- AT3G18940 (clast3-like protein): involved in, IBA
- AT5G38650 (Proteasome maturation factor UMP1): involved in, IEA; IBA
- RPN10 (regulatory particle non-ATPase 10): acts upstream of or within, IMP PMID:17971041
- RPN12a (regulatory particle non-ATPase 12A): acts upstream of or within, IMP PMID:17971041
- RPT2a (regulatory particle AAA-ATPase 2A): acts upstream of or within, IMP PMID:17971041

Genes annotated directly: involved in, IEA (6):
AT1G48170, AT3G15180, AT5G14710, AT2G26780, DSS1(V), DSS1(I)

Further genes annotated to more specific terms (1):
AT5G57950

Identifier: GO:0043248
Synonyms: proteasome complex assembly; proteasome maturation
Parent terms: is a protein-containing complex assembly
Child terms with annotated genes: proteasome regulatory particle assembly (1)
